Organism: Xenopus tropicalis
Source: Gene Ontology annotations
Aspect: molecular function
Further genes annotated only to more specific terms: 1961
Evidence codes: IBA biological aspect of ancestor; IEA electronic annotation

Genes annotated directly: enables, IEA (4):
gckr, gfpt1, gfpt2, gpi

Genes annotated directly: enables, IBA (29):
- fcn1 (ficolin 1)
- fcn2 (ficolin 2)
- fcn2l (ficolin 2-like)
- fcn3.2 (ficolin 3 gene 2)
- LOC100124781 (ficolin-1)
- LOC100485312 (ficolin-2)
- LOC100485381 (ficolin-1-A-like)
- LOC100485478 (ficolin-1)
- LOC100493748 (ryncolin-1)
- LOC100495637 (ficolin-1-A-like)
- LOC100496379 (ficolin-1-B)
- LOC100496532 (ficolin-1-B)
- LOC100497570 (ficolin-1)
- LOC100497727 (ficolin-2)
- LOC101731636 (ficolin-1-A-like)
- LOC101733070 (ficolin-1-B-like)
- LOC101733339 (ficolin-1-A)
- LOC101733516 (ryncolin-1)
- LOC105947509 (ryncolin-1)
- LOC108647843 (ficolin-1-like)
- LOC116406427 (ficolin-1-A-like)
- LOC116406488 (ficolin-1-like)
- LOC116406577 (ficolin-1-B-like)
- LOC116411489 (ficolin-1-like)
- LOC448367 (ficolin-like)
- LOC594984 (ficolin-like)
- MGC107780 (MGC107780 protein)
- MGC107908 (MGC107908 protein)
- MGC108470 (MGC108470 protein)

GO term: carbohydrate derivative binding
Binding to a carbohydrate derivative.
Identifier: GO:0097367
Parent terms: is a binding
Child terms with annotated genes: lipopolysaccharide binding (2); nucleoside binding (3); glycosaminoglycan binding (36); chitin binding (6); galactoside binding (4); ribonucleotide binding (1888); sialic acid binding (18); proteoglycan binding (4); fructose-6-phosphate binding (3); lipoteichoic acid binding (1); poly-ADP-D-ribose binding (1)
